cellular detoxification of hydrogen peroxide
Sus scrofa, Gene Ontology annotations

Any process that reduces or removes the toxicity of hydrogen peroxide in a cell. These include transport of hydrogen peroxide away from sensitive areas and to compartments or complexes whose purpose is sequestration.

Identifier: GO:0061692
Parent terms: is a detoxification of hydrogen peroxide; is a cellular oxidant detoxification; part of cellular response to hydrogen peroxide
Aspect: biological process
Evidence codes: IEA electronic annotation

Genes annotated directly (1):
- CAT (catalase): involved in, IEA
